# PD232105

Organism: Homo sapiens
Source: Probes & Drugs

Targets (8):
- ALDH1A1 (aldehyde dehydrogenase 1 family member A1): biochemical pActivity 4.7
- ALOX15 (arachidonate 15-lipoxygenase): biochemical pActivity 4.6
- FTL (ferritin light chain): biochemical pActivity 4.5
- LMNA (lamin A/C): biochemical pActivity 4.45
- PTPN11 (protein tyrosine phosphatase non-receptor type 11): biochemical pActivity 4.9
- RECQL (RecQ like helicase): biochemical pActivity 4.4
- RORC (RAR related orphan receptor C): biochemical pActivity 4.65
- TGR: biochemical pActivity 4.3
